Organism: Homo sapiens
Source: ChEA3 tissue library, innate immunity
Content: genes co-expressed with the factor in samples of this tissue

Co-expressed genes (300):
RALY, SLC66A2, SNF8, TMUB1, RILP, PPP4C, BAX, BST2, C11orf68, TRAPPC1, GNB2, RBM42, SART1, EMC10, CAPNS1, SIRT6, TRIP6, LMF2, SERF2, IKBKG, SSNA1, RING1, GET3, CPTP, LGALS1,
RFXANK, CIAO2B, ATOX1, AP2S1, NAPA, UNC93B1, URM1, CISD3, SHARPIN, CYBA, ARPC4, UBL5, PPP1R12C, VAMP8, JOSD2, C8orf58, FO538757.1, HDAC10, COX6B1, MRPL41, MBD3, NDUFC2, CLIC1, B3GAT3, CHCHD1,
MAP2K2, DUSP23, COMMD7, EDF1, VKORC1, ZACN, PSMC1, TSC22D4, TMEM219, BLOC1S1, ZNF787, BRMS1, RAB4B, CD2BP2, PLEKHO1, LAGE3, SDHAF2, HPS6, ATG4D, SELENOO, SURF1, NFKBIE, LMAN2, STAC3, MYDGF,
MPDU1, TMEM203, MED25, TMED9, POLR2J, TUSC2, MAP3K11, ARL6IP4, ZNF428, EGLN2, AC104534.3, RRP36, POLR2L, MMP24OS, ARL2, EML3, SLC52A2, RGS10, MICOS10, CLTB, STUB1, RHBDD3, ANAPC2, NAA60, CCNQ,
WASHC1, AURKAIP1, CTD-2192J16.22, UBE2M, CST3, MRPL28, ZNF784, MAP1S, NDUFB2, NDUFB11, NELFB, C1orf54, BBLN, NDUFA13, PARVB, LAMTOR2, SCAF1, GNPTG, AP5Z1, NENF, C6orf47, TFPT, DPP7, NME3, NDUFA11,
GFER, HDAC11, IFI27L2, FADD, PHPT1, MZT2B, MVB12A, RFNG, CHMP6, PRSS36, S100A6, CFAP410, MRPL53, ABHD17A, DHRS4L2, SF3B5, EMP3, KIAA2013, XAB2, SERTAD3, RABEP2, CTD-2510F5.6, CHCHD10, CLEC11A, PPP1R35,
STXBP2, PTPA, TMEM259, ATP6V0E1, GSTO1, CH507-9B2.9, ADRM1, PWWP2B, EVA1B, UBE2J2, ZBTB45, TMEM141, C8orf82, JTB, COPE, NDUFA8, SPI1, E4F1, FBXL15, DUS1L, C19orf53, UBA52, PYM1, MRPL20, FHL3,
IGFLR1, RP11-134F2.8, ZFYVE19, LENG1, PFDN6, RAB1B, BRI3, DDRGK1, CCDC61, DGAT1, KXD1, ORAI1, SERTAD1, NDUFA2, HOMER3, APOBR, ITPA, IFT43, RPUSD1, NUDT14, PRR13, MSRB2, FKBP2, UBE2F, RNF25,
INO80B-WBP1, OTUD5, PSENEN, TPGS1, PGP, RNASEK, MVP, NPC2, OGFR, TMSB10, WASH6P, CCDC124, YJU2, COX8A, PRADC1, ZGLP1, ECI1, GPX1, UBE2L3, FBXL6, C11orf98, FASTK, ORMDL2, VPS18, TNFSF12-TNFSF13,
TMEM265, WASH3P, GMFG, NEDD8, DNPEP, COX14, CENPB, RP11-756A22.7, LGALS9, DPM3, MICOS13, RHOT2, ZFPM1, SNRNP35, RPL36AL, FXYD5, RHOG, AGPAT2, MSRA, SAT2, CTU1, CCM2, NBDY, ARHGAP4, PHF23,
CHMP1A, COX7C, PQBP1, FAAP20, SIPA1, BAG1, ARAF, ARF5, DYNLRB1, ATP13A1, METRNL, NUDT18, TSSC4, RIN1, EFHD2, STK32C, PIN1, CD151, GAS2L1, GPATCH3, ZNF205, FUOM, LYPLA2, PPP6R2, FBXW4,
SAP30BP, ACTR1A, AUP1, MCRIP2, TLE5, ELOB, ENKD1, ROMO1, PDRG1, MRPL54, FKBP8, CMTM3, SGTA, EIF3G, BAD, SUMO3, PET100, TWF2, COMMD4, GPAA1, RNASE1, GNA15, AP003419.11, KRTCAP2, POLR2E

Transcription factor: DRAP1 (DR1 associated protein 1)
